# MAFF (MAF bZIP transcription factor F)

Organism: Homo sapiens
Source: ChEA3 tissue library, upper GI
Content: genes co-expressed with the factor in samples of this tissue

Co-expressed genes (300):
PARD6B, GBP1P1, BTBD9, LCMT2, RP4-569D19.5, NPM1P40, GABBR2, PPM1N, KCNJ3, SDC3, HEPACAM, APOOL, CD47, PRRG3, FGF8, RP11-113I24.1, TIMM50, PDGFA, MYOG, AC006509.7, DCUN1D3, SLC60A2P1, CPEB1, SHOX, CHST5,
SCIN, CAMK2B, NCALD, FAM107A, RIT1, PCDHB1, SINHCAFP3, BICC1, SRSF6, RIC8B, ZNF280B, MIXL1, SYT14, TPH1, TTC39C, SLC3A1, RP11-93O17.2, ZBTB20, GPR85, PLEKHA3, ZNF70, CTD-2062F14.2, SCYL3, NABP1, ME2,
DPPA4, DCD, CNKSR2, PCNX2, RP11-325O24.5, SLC2A4, GCNT4, SPATA4, RPGRIP1, WIPF3, SLC30A7, NTNG1, SLC13A5, ZNF302, CNNM2, UBTFL9, ZNF26, SIX3, PPARA, GTF2IP13, TRIM41, PCDHGA10, PLD5, FADS3, CACNA1A,
AC004057.1, GJD2, HNRNPA1P54, MIA2, USP8, ZNF268, BCDIN3D, RP11-217O12.1, GPM6A, ZNF397, OSBPL6, ZNHIT1, MTHFD2P1, NR6A1, PLCE1, AC109486.1, ARHGEF26, CARD8, FGF23, MSR1, SPATA17, WDR43, TTC19, SULT1A1, ADAM17,
RP11-354K4.1, RP11-331N16.1, MIX23, HS3ST1, UBE2W, HSPA4, ZNF426, GDPGP1, BTN3A2, FGF12, RP11-229P13.2, CDIN1, KLLN, DNAJB5P1, GRIN2A, TRABD2A, KLHL34, SEZ6, RP5-994D16.11, RP11-179A10.2, AC008810.1, AL135745.1, RP11-484L7.1, SRGAP1, SLX4IP,
RP11-617J18.1, GIGYF1, RGS12, DPP6, RNF152, BTBD7P1, RP11-628J14.1, ARID3A, YIPF4, HMGN1P14, SENP2, RP11-290O12.1, WNT3, OR9Q1, RP11-101P17.14, RDH11, COL8A1, PRCP, NMD3, TMEM106B, RNASEH2B, FOXP1, BMPR1B, FBXL18, RP11-694O4.1,
RPS6P7, GSTM3, SENP5, PPM1K, ATP5F1A, KAT7, LMOD3, SRGAP2B, IREB2, ANK3, MTND1P23, CDH6, CHMP3, CTD-2299E8.1, SLITRK2, TNRC6B, AC008914.1, EEF1A1P41, PTEN, CCNI2, EYA1, ZNF414, MACC1, CADPS, RPSAP48,
AL355480.3, UBXN6, SOX11, RP11-38O23.4, SSH1, USF1, RAD52, L2HGDH, AVL9, ANKRD1, MIMS1, BAP1, PTGIR, BZW1, TTC39B, NEUROD2, HS3ST3B1, RAD54L2, RAB12, LRTM1, KCNJ2, TPT1P3, PSMB9, BROX, RP5-928E24.4,
MLLT3, RPS14P4, MTND3P25, CHST12, ATAD3C, RIC3, PLA2R1, DSEL, PGBD4, KANK1, IL5RA, CYCSP35, RP11-154D6.2, TFDP2, AC000367.1, MMAB, COX7B, AC009474.2, APOBEC3D, ZNF7, TULP4, ZNF688, PSG2, FBXO33, ZNF83,
RPS26P2, GMFB, CRB1, MSX1, EFR3B, PLA2G4C, ARID5B, SPG7, RGS16, H3P6, ZNF100, TMTC3, STAG2, UGT2B11, MAST4, AC073476.1, MED19, MVP, RP11-480O10.2, ESRRB, ADH6, RP11-24B13.2, ZSWIM1, ASB8, B3GAT2,
MAEA, MRPS23, ZNF121, SOCS2, PDK1, ERCC4, MINAR2, PA2G4P1, TOX4, NKX3-1, LRRC37A, AC243945.1, PIAS2, MTO1, CNTLN, TTPAL, Z97634.3, SCAND2P, SLITRK4, USP28, REX1BD, RPS26P8, CTC-340A15.1, GTF2H5, NOG,
SLC24A2, RP3-455H14.1, UBE2D4, ITGAX, RPS28P7, AC004386.4, HTATSF1P1, SAG, ORC6, ZNF527, RP13-93L13.2, EEF1A1P31, SENP7, LMO3, RP11-1113L8.6, RP11-334E6.2, CDC42SE1, RPS3AP46, PALS2, RAD51C, CPB1, RASA4, SCUBE1, RBM22P2, IRF2BPL
